Organism: Homo sapiens
Source: MSigDB 2026.2.Hs, GO biological process

Members (19):
SHH CAMK4 SOD1 CDKN2A PTPN2 VNN1 ZC3H8 TESPA1 ADAM8 FOXJ1 RAG2 CLPTM1 TMEM131L BMP4 RASGRP1 FOXN1 TOX IHH GLI2

Gene set: GOBP_REGULATION_OF_T_CELL_DIFFERENTIATION_IN_THYMUS
regulation of T cell differentiation in thymus
Exact source: GO:0033081
